hypogonadotropic hypogonadism 11 with or without anosmia
Rattus norvegicus, Rat Genome Database disease ontology annotations

A hypogonadotropic hypogonadism that has material basis in homozygous mutation in the TACR3 gene on chromosome 4q24.

Identifier: DOID:0090071
Synonyms: HH11; TACR3-related condition
Parent terms: is a autosomal recessive disease; is a hypogonadotropic hypogonadism; is a Olfaction Disorders
Evidence codes: ISO sequence orthology; ISS sequence or structural similarity

Genes annotated directly (3):
- Tacr3 (tachykinin receptor 3): ISO from OMIM; ISO from ClinVar PMID:16199547; ISS from MouseDO
- Fgfr1 (Fibroblast growth factor receptor 1): ISO from ClinVar
- Arhgap35 (Rho GTPase activating protein 35): ISO from ClinVar PMID:25741868
